Organism: Rattus norvegicus
Source: miEAA, GO Annotations indirect mature

microRNAs (5):
rno-miR-1-3p, rno-miR-15b-5p, rno-miR-16-5p, rno-miR-30b-5p, rno-miR-34a-5p

microRNA set: metanephros development (GO:0001656)
